MP:0005464 abnormal platelet physiology
Mus musculus, Enrichr library MGI Mammalian Phenotype 2017

Set type: genes associated with a phenotype

Genes (51):
Abca1 Ache Adam17 Adamts13 Ano6 Bak1 Bcl2l1 Bloc1s6 Capn1 Cd47 Cd59a Clec1b Dtnbp1 Entpd1 F2rl2 Fads2 Fermt3 Gnaq Gp6 Gpx1 Gsn Hps4 Itga2 Itga2b Itgb1
Itgb3 Nos2 Nt5e P2ry12 Pdlim1 Pik3c2a Pik3cb Pik3cg Pld1 Prkcq Ptgs1 Ptgs2 Ptpn9 Rasgrp2 Septin5 Slpi St3gal4 Sult1e1 Svil Tbxa2r Tubb1 Vamp3 Vamp8 Vasp Vps33a
Vwf
